plasma membrane organization
Homo sapiens, miEAA, miRPathDB GO Biological process mature

microRNAs (19):
hsa-miR-124-3p, hsa-miR-126-3p, hsa-miR-182-5p, hsa-miR-26a-5p, hsa-miR-2861, hsa-miR-29b-3p, hsa-miR-301a-5p, hsa-miR-3191-5p, hsa-miR-378a-3p, hsa-miR-378b, hsa-miR-378c, hsa-miR-378d, hsa-miR-378e, hsa-miR-378f, hsa-miR-378h, hsa-miR-378i, hsa-miR-422a, hsa-miR-4761-3p, hsa-miR-494-3p
